# cytochrome complex (GO:0070069)

Organism: Homo sapiens
Source: miEAA, GO Annotations indirect mature

microRNAs (92):
- hsa-miR-519e-3p
- hsa-miR-6890-5p
- hsa-miR-199a-3p
- hsa-miR-4267
- hsa-miR-98-5p
- hsa-miR-33b-3p
- hsa-miR-6864-5p
- hsa-miR-3129-5p
- hsa-miR-19a-3p
- hsa-miR-525-5p
- hsa-miR-6819-5p
- hsa-miR-302d-3p
- hsa-miR-4664-5p
- hsa-miR-4447
- hsa-miR-520a-5p
- hsa-miR-6827-5p
- hsa-miR-3942-3p
- hsa-miR-101-3p
- hsa-miR-6737-5p
- hsa-miR-4717-3p
- hsa-miR-371b-3p
- hsa-miR-6073
- hsa-miR-3179
- hsa-miR-432-3p
- hsa-miR-7515
- hsa-miR-19b-3p
- hsa-miR-302c-3p
- hsa-miR-372-3p
- hsa-miR-199b-3p
- hsa-miR-1237-5p
- hsa-miR-519c-3p
- hsa-miR-153-3p
- hsa-miR-8062
- hsa-miR-301b-3p
- hsa-miR-4710
- hsa-miR-1180-5p
- hsa-miR-575
- hsa-miR-4257
- hsa-miR-520e-3p
- hsa-miR-144-3p
- hsa-miR-597-5p
- hsa-miR-205-3p
- hsa-miR-301a-3p
- hsa-miR-4726-5p
- hsa-miR-4764-5p
- hsa-miR-302e
- hsa-miR-4488
- hsa-miR-7855-5p
- hsa-let-7e-5p
- hsa-miR-939-5p
- hsa-miR-520a-3p
- hsa-miR-519b-3p
- hsa-miR-199b-5p
- hsa-miR-7114-3p
- hsa-miR-4697-5p
- hsa-miR-130a-3p
- hsa-miR-520c-3p
- hsa-miR-371a-3p
- hsa-miR-515-3p
- hsa-miR-4472
- hsa-miR-3666
- hsa-miR-505-5p
- hsa-miR-218-5p
- hsa-miR-448
- hsa-miR-1343-5p
- hsa-miR-4295
- hsa-miR-520d-3p
- hsa-miR-4651
- hsa-miR-608
- hsa-miR-4506
- hsa-miR-4640-5p
- hsa-miR-5100
- hsa-miR-454-3p
- hsa-miR-6845-5p
- hsa-miR-6812-5p
- hsa-miR-302a-3p
- hsa-miR-520b-3p
- hsa-miR-6848-5p
- hsa-miR-592
- hsa-miR-199a-5p
- hsa-miR-519a-3p
- hsa-miR-302b-3p
- hsa-miR-6747-5p
- hsa-miR-130b-3p
- hsa-miR-6846-5p
- hsa-miR-373-3p
- hsa-miR-342-5p
- hsa-miR-4676-5p
- hsa-miR-509-3p
- hsa-miR-508-5p
- hsa-miR-4480
- hsa-miR-6762-5p
